# SJ000018300

Organism: Homo sapiens
Source: DGIdb

Targets (6):
- ADRB2 (adrenoceptor beta 2): DTC
- APOBEC3F (apolipoprotein B mRNA editing enzyme catalytic subunit 3F): DTC
- BAZ2B (bromodomain adjacent to zinc finger domain 2B): DTC
- HSP90AA1 (heat shock protein 90 alpha family class A member 1): DTC
- KDM4A (lysine demethylase 4A): DTC
- KDM4E (lysine demethylase 4E): DTC
